GO0000900 translation repressor activity nucleic acid binding
Homo sapiens, miEAA, miRWalk GO mature

microRNAs (16):
hsa-miR-935, hsa-miR-92a-3p, hsa-miR-21-5p, hsa-miR-1301-3p, hsa-miR-20a-5p, hsa-miR-320b, hsa-miR-484, hsa-miR-15b-5p, hsa-miR-106b-5p, hsa-miR-335-5p, hsa-miR-103a-3p, hsa-miR-192-5p, hsa-miR-93-5p, hsa-miR-18a-3p, hsa-miR-15a-5p, hsa-miR-16-5p
